ETS1 (ETS proto-oncogene 1, transcription factor)
Homo sapiens, LncTarD

Negatively regulated targets (1):
- BANCR (BRAF-activated non-protein coding RNA): Colorectal cancer, histone modification, chemosensitivity(+);cell invasion(+);cell metastasis(+); PMID 26296467
